Organism: Homo sapiens
Source: Human Reference Atlas ASCT+B tables
Organ: bonemarrow pelvis

Gene markers (8):
CD40LG, TRAT1, LTB, TRAC, IL7R, CD3D, AQP3, TRBC1

Protein markers (5):
CCR7+, CD3+, CD4+, CD45RA-, CD8-

Cell type: CD4 naive, bonemarrow pelvis
Located in: Bone marrow
